Transcription factor: ATF4 (activating transcription factor 4)
Species: Homo sapiens
Database: ChEA3 tissue library, muscle
Content: genes co-expressed with the factor in samples of this tissue

Co-expressed genes (300):
PRR14, EMD, RPL29, H1-0, FAM50A, SESN2, FOXC1, RPL8, C1orf35, SEPHS2, UPF3B, PHGDH, ASNS, CSNK1E, RNF187, CBY2, SARS1, RPS2, ZNF768, CEBPG, YARS1, DXO, BOD1, PIP4P1, CARMIL3,
ARF1, TMUB1, NFKBIL1, TRABD, ZNF703, LONP1, PYCR2, RP11-746P2.3, RP6-24A23.6, RPL18, EEF1G, ZNF777, BARHL2, GRK6, AARS1, SPDYC, GSTM3P1, GTPBP2, USP21, AGAP3, CBS, CRTC2, ZNF503, IRS4, NAA10,
PPP1R8, RADX, PLAC1, MNX1, PRPF19, ADPRS, PRSS30P, NKX2-1, GDI1, MTHFD2, ZNF598, RPL36A, RNPS1, FBRS, PIDD1, EIF4EBP1, JTB, SETD1A, RPL7A, DLX4, WRAP73, CDT1, MAP7D2, INTS15, PDX1,
SF3A2, ZIC5, RPL4, PKN3, CD2BP2, COASY, RHEB, H2BW1, ZIC2, CRYGD, MRPS26, EIF2AK1, ERCC3, CDC7, BCL2L12, SNRPB, MOSPD1, SFTA3, GSK3A, RPS15, AXIN1, RPL19, RBM11, ESS2, GLA,
HOXA5, SF3A1, AP000936.1, TCOF1, FOXG1, NKX2-8, SLC3A2, NCAPH2, FOXB1, RPL39, HOXD10, CKMT1B, ACD, TRMT2A, BAP1, ATXN2L, SLC25A38, SMOC1, MEN1, MAD2L2, ARL8A, HEY1, MRFAP1, CFAP298, ZNF212,
SLC25A35, ADCK2, RPL10, MLST8, EIF2S2, RP5-862P8.2, EIF1, RP11-22B23.1, XBP1, GRID2IP, DUS1L, PELP1, FGF17, ZMYND19, RAB24, RP11-599J14.2, PSMG3, ZFPL1, ZNF282, PRCC, HOXD13, RP11-2C24.9, CHLSN, SMPD4, RNF40,
ZDHHC18, HMX1, RPS4X, PTGES3, BEX5, SRP68, GTF3C5, SYVN1, ASNSP1, ABT1, KIF22, SZRD1, BRD2, HIRIP3, USP1, GTF2H4, MAPK8IP2, NKX2-2, VAMP2, POLR1D, UTF1, YTHDF1, GTPBP3, RPL14, MRPS34,
ELP5, RPA2, CMTM8, EXO1, FAU, RP11-659G9.1, PAXX, CSNK1D, CALM3, RPS19BP1, MRPL49, INO80E, MRPL9, GLO1, NKRF, UBALD1, RFNG, SSNA1, ZNF408, VPS37C, SURF2, EDC3, YTHDF2, BACC1, TOMM20,
RBM22, R3HDM4, ZNF689, TRIB3, RFC2, SNRPA, TUBG1, TUBB8B, TIMM44, FANCA, PCK2, RELA, RECQL4, RPS11, DMBX1, PMAIP1, SAT2, HAUS7, THAP7, REXO4, SCML1, DDX12P, HOXB9, RASGEF1A, KRTAP19-1,
SENP3, FBL, ZNF581, KXD1, ARF5, C18ORF21, UBB, UBXN1, GIT1, POP7, LIG1, RCCD1, PATL1, CHTF18, PARS2, RPS7, ERAL1, MLF2, FOXRED2, SAC3D1, POLDIP3, RFC5, TBC1D10B, SPINK2, LARGE2,
RPL27A, NUP210, CKMT1A, MYBL2, PRKRIP1, SMARCB1, KHSRP, RRP1B, ZIC3, HAX1, PFDN6, KMT5A, CTU2, MIIP, B4GALT3, UBE2Q1, TSSC4, MRM2, RAC1, CDC25A, TUSC1, FKBPL, RBM42, ZFAND2B, DCTPP1,
ADAMTS13, PFDN2, TMEM81, APH1A, TMEM9, SF3B2, ANP32B, RNF167, CIZ1, HMBS, SGSM3, MCAT, MZT1, RAB39B, PRPS1, GFI1, RP11-819M15.2, SMARCD1, RPS8, RPS9, SLC7A3, MDC1, TP53, FANCD2, HOXC4
